# paramesonephric duct development

Organism: Homo sapiens
Source: Gene Ontology annotations
Aspect: biological process
Evidence codes: IEA electronic annotation; IMP mutant phenotype; ISS sequence or structural similarity

The process whose specific outcome is the progression of the paramesonephric duct over time, from its formation to the mature structure. Mullerian ducts (or paramesonephric ducts) are paired ducts of the embryo that run down the lateral sides of the urogenital ridge and terminate at the mullerian eminence in the primitive urogenital sinus. In the female, they will develop to form the fallopian tubes, uterus, cervix, and the upper portion of the vagina; in the male, they are lost. These ducts are made of tissue of mesodermal origin.

Genes annotated directly (3):
- STRA6 (signaling receptor and transporter of retinol STRA6): involved in, IMP PMID:17273977
- LHX1 (LIM homeobox 1): involved in, ISS; IEA
- WNT4 (Wnt family member 4): involved in, IMP PMID:18182450

Identifier: GO:0061205
Synonyms: Mullerian duct development
Parent terms: is a developmental process involved in reproduction; is a tube development; is a animal gross anatomical part developmental process
